Organism: Dictyostelium discoideum
Source: Gene Ontology annotations
Aspect: biological process
Evidence codes: IEA electronic annotation; ISS sequence or structural similarity

Genes annotated directly (3):
- gmkA (guanylate kinase): involved in, IEA
- DDB_G0279053 (hypothetical protein): involved in, ISS
- guaA (GMP synthetase): acts upstream of or within, ISS | involved in, IEA

Further genes annotated to more specific terms (2):
- guaB (IMP dehydrogenase)
- hprT (hypoxanthine phosphoribosyltransferase)

GO term: GMP metabolic process
The chemical reactions and pathways involving GMP, guanosine monophosphate.
Identifier: GO:0046037
Synonyms: GMP metabolism
Parent terms: is a purine ribonucleotide metabolic process; is a purine ribonucleoside monophosphate metabolic process
Child terms with annotated genes: GMP biosynthetic process (3)
